Disease: Respiratory distress
Species: Homo sapiens
Database: DisGeNET, all sources
UMLS: C0476273
Class: Sign or Symptom

Score 0.1 to 0.3 (184):
SFTPB, ABCA3, IGHMBP2, SFTPC, MEGF10, CHAT, SCN8A, NKX2-1, SCO2, ACADVL, ADCY6, ALDH7A1, SERPING1, RUNX2, CDC6, CFTR, CHRNE, CLCNKB, COL2A1, COPA, COX6B1, COX7B, COX8A, COX10, CPT2,
CREBBP, CSF2RA, CSF2RB, DMPK, DNAH5, ATN1, EDA, EDN1, EP300, EPHB4, ERF, ETFA, ETFB, ETFDH, FBP1, FGFR1, FGFR2, FOXF1, DRC4, GATA6, GBA1, GJB2, GNAI3, HCCS, HLCS,
ITGA3, KCNA1, LAMB2, LIFR, MAPT, MT-TE, MT-TN, MT-TS1, MMUT, NDUFB8, NDUFS2, OAS1, ORC1, ORC4, OTX2, SLC25A3, PLCB4, PMM2, PRRX1, PRSS1, RPGR, RPS28, SCO1, SLC12A3, SOX9,
SPAG1, SPINK1, SRP54, SSR4, STAT5B, SURF1, TK2, ZIC3, AIMP2, KAT6A, NUP214, USP9X, COLQ, CDC45, EOMES, OFD1, CNTNAP1, DNAH11, DPM1, DPM2, AIFM1, TRIP11, EFTUD2, COQ7, CCNO,
TUBB4A, FBLN5, SLC35A1, POMT1, SDCCAG8, CTRC, PUF60, FASTKD2, ADNP, ZFPM2, ORC6, DNAAF11, NDUFAF3, DNAH1, SETBP1, DNAI1, STK36, DISC1, IFT81, EFEMP2, FOXP3, GMNN, IFT52, SBDS, TACO1,
NME8, ZMYND10, DYNC2LI1, NDUFB11, HYDIN, DNAAF5, CCDC40, ODAD2, DNAAF2, TRPV6, TRMU, NGLY1, KLHL7, CFAP298, FAM20C, LYRM4, TBC1D24, XYLT1, DNAI2, VPS33A, SLC2A10, CDT1, ODAD4, DNAL1, RSPH3,
COA8, SERAC1, COX14, CFAP300, DRC2, RSPH1, UBE3B, DRC1, ODAD1, SLC52A3, LRRC56, ODAD3, COX20, DNAAF1, SYT2, DNAJC21, DNAAF6, SIK1, DNAAF4, NAGS, LGI4, MMAA, BMPER, STT3B, RSPH9,
GAS2L2, MMAB, CCDC39, MCIDAS, RSPH4A, DNAAF3, DNAJB13, DNAAF19, PET100

Score below 0.1, mostly text-mined (75):
- CPAP (centrosome assembly and centriole elongation protein)
- CRP (C-reactive protein)
- BECN1 (beclin 1)
- ZPR1 (ZPR1 zinc finger)
- NPC2 (NPC intracellular cholesterol transporter 2)
- ADCY9 (adenylate cyclase 9)
- ALDH1A3 (aldehyde dehydrogenase 1 family member A3)
- ALPP (alkaline phosphatase, placental)
- ATHS (atherosclerosis susceptibility (lipoprotein associated))
- BDNF (brain derived neurotrophic factor)
- BMP2 (bone morphogenetic protein 2)
- CD3D (CD3 delta subunit of T-cell receptor complex)
- CD40LG (CD40 ligand)
- COL13A1 (collagen type XIII alpha 1 chain)
- COMT (catechol-O-methyltransferase)
- CREB1 (cAMP responsive element binding protein 1)
- CTNNB1 (catenin beta 1)
- CYP1A2 (cytochrome P450 family 1 subfamily A member 2)
- ACE (angiotensin I converting enzyme)
- EGFR (epidermal growth factor receptor)
- EGR2 (early growth response 2)
- EMP1 (epithelial membrane protein 1)
- G6PD (glucose-6-phosphate dehydrogenase)
- GH1 (growth hormone 1)
- HMGA1 (high mobility group AT-hook 1)
- HMMR (hyaluronan mediated motility receptor)
- HOXA5 (homeobox A5)
- HRAS (HRas proto-oncogene, GTPase)
- NDST1 (N-deacetylase and N-sulfotransferase 1)
- IL1A (interleukin 1 alpha)
- IL4R (interleukin 4 receptor)
- IL13 (interleukin 13)
- KNG1 (kininogen 1)
- LPA (lipoprotein(a))
- MPZ (myelin protein zero)
- MTM1 (myotubularin 1)
- MYH10 (myosin heavy chain 10)
- NOS3 (nitric oxide synthase 3)
- NPC1 (NPC intracellular cholesterol transporter 1)
- OPA1 (OPA1 mitochondrial dynamin like GTPase)
- PIK3C2A (phosphatidylinositol-4-phosphate 3-kinase catalytic subunit type 2 alpha)
- PMP22 (peripheral myelin protein 22)
- POMC (proopiomelanocortin)
- PRL (prolactin)
- PROS2P (protein S (beta) pseudogene)
- RAB27A (RAB27A, member RAS oncogene family)
- SFTPD (surfactant protein D)
- SHBG (sex hormone binding globulin)
- SLC6A9 (solute carrier family 6 member 9)
- SLPI (secretory leukocyte peptidase inhibitor)
- SMN1 (survival of motor neuron 1, telomeric)
- SMN2 (survival of motor neuron 2, centromeric)
- TGFB1 (transforming growth factor beta 1)
- TNF (tumor necrosis factor)
- SCGB1A1 (secretoglobin family 1A member 1)
- VEGFC (vascular endothelial growth factor C)
- TRPV1 (transient receptor potential cation channel subfamily V member 1)
- SELENBP1 (selenium binding protein 1)
- RTN3 (reticulon 3)
- SEPTIN9 (septin 9)
- CCL27 (C-C motif chemokine ligand 27)
- ATRNL1 (attractin like 1)
- PDLIM3 (PDZ and LIM domain 3)
- HIPK2 (homeodomain interacting protein kinase 2)
- DUOX2 (dual oxidase 2)
- CCHCR1 (coiled-coil alpha-helical rod protein 1)
- NAT10 (N-acetyltransferase 10)
- PIEZO2 (piezo type mechanosensitive ion channel component 2)
- DYNC2H1 (dynein cytoplasmic 2 heavy chain 1)
- ASRGL1 (asparaginase and isoaspartyl peptidase 1)
- RAMAC (RNA guanine-7 methyltransferase activating subunit)
- BATF2 (basic leucine zipper ATF-like transcription factor 2)
- CCDC26 (CCDC26 long non-coding RNA)
- MIR21 (microRNA 21)
- EMSLR (E2F1 mRNA stabilizing lncRNA)
